# cellular response to vitamin K

Organism: Gallus gallus
Source: Gene Ontology annotations
Aspect: biological process
Evidence codes: IEA electronic annotation

Any process that results in a change in state or activity of a cell (in terms of movement, secretion, enzyme production, gene expression, etc.) as a result of a vitamin K stimulus.

Genes annotated directly (2):
- GAS6 (growth arrest specific 6): involved in, IEA
- POSTN (periostin): involved in, IEA

Identifier: GO:0071307
Parent terms: is a response to vitamin K; is a cellular response to vitamin; is a cellular response to ketone
